# bradykinin receptor activity

Organism: Xenopus laevis
Source: Gene Ontology annotations
Aspect: molecular function
Evidence codes: IEA electronic annotation

Combining with bradykinin to initiate a change in cell activity.

Genes annotated directly (2):
- bdkrb2.L (bradykinin receptor B2 L homeolog): enables, IEA
- bdkrb2.S (bradykinin receptor B2 S homeolog): enables, IEA

Identifier: GO:0004947
Parent terms: is a G protein-coupled peptide receptor activity
